Organism: Rattus norvegicus
Source: Gene Ontology annotations
Aspect: biological process
Evidence codes: IBA biological aspect of ancestor; IEA electronic annotation; IEP expression pattern; ISO sequence orthology; ISS sequence or structural similarity

Genes annotated directly (8):
- Ddx4 (DEAD-box helicase 4): acts upstream of or within, ISO | involved in, ISS; ISO
- Dnmt3l (DNA methyltransferase 3 like): involved in, ISS; ISO
- Brdt (bromodomain testis associated): involved in, ISS; ISO
- Slc2a8 (solute carrier family 2 member 8): involved in, IEP PMID:11751619
- Tdrd9 (tudor domain containing 9): involved in, ISS; IEA; ISO
- Meioc: involved in, IBA; IEA; ISO
- Dmc1 (DNA meiotic recombinase 1): acts upstream of or within, ISO | involved in, ISO
- Brca2 (BRCA2, DNA repair associated): acts upstream of or within, ISO | involved in, ISO

Genes annotated directly: involved in, ISO (7):
Slc25a31, Mov10l1, Zscan21, Rpl10l, Brme1, Mybl1, Ing2

Genes annotated directly: acts upstream of or within, ISO (10):
Dmrtc2, Hspa2, Mei1, Rad51c, Rec8, Siah1, Spo11, Trip13, Ubb, Ubr2

Genes annotated directly: involved in, IEA; ISO (5):
Foxj3, Meiob, Btbd18, Hsf2bp, Foxj2

GO term: male meiosis I
A cell cycle process comprising the steps by which a cell progresses through male meiosis I, the first meiotic division in the male germline.
Identifier: GO:0007141
Synonyms: male meiosis I nuclear division
Parent terms: is a meiosis I; is a male meiotic nuclear division
